# HEXB

Organism: Homo sapiens
Source: miEAA, NPInter precursor

microRNAs (2):
- hsa-mir-6766
- hsa-mir-122
